# HLF (HLF transcription factor, PAR bZIP family member)

Organism: Homo sapiens
Source: ChEA3 tissue library, ovary
Content: genes co-expressed with the factor in samples of this tissue

Co-expressed genes (300):
OR7E158P, INHBC, F7, CREB3L3, SMLR1, NR1I2, PROZ, MPPED1, AL137860.1, F11, SERTM2, NPC1L1, HYAL1, SLC22A1, TRPM3, GPLD1, PRODH2, RBP5, UPB1, TRABD2B, LECT2, ADH1B, PKLR, RP11-1006G14.3, HPD,
OR2R1P, TMPRSS6, MTND4P20, AC208162.1, AC225828.1, AC254847.1, ANGPTL6, AC236040.1, ASPG, KIF6, CYP2D6, HAAO, OR51A10P, TTR, PROX1, APOF, OR13K1P, OR4A12P, RP11-72K17.1, STPG3, KLKB1, TSPAN14, EPHX2, CPN1, RORC,
ACOX2, DSCAM, ADH1A, SULT1A2, TRAV3, KCTD13, CTC-459F4.7, RP11-434C1.4, RBP4, RP11-622A1.1, DBH, AOC4P, MRC1, HSD17B6, MOGAT2, ADH6, RDH16, GLYAT, C6, TF, RP11-1267H10.3, RP11-345K9.3, CYP2A6, HPX, HAO1,
ADH1C, GREM2, TMEM82, ALDH1L1, SERPINA12, RP4-631H13.5, ARG1, APOA2, ZNF384, C8B, SERPINA4, F9, SLC16A13, C8A, ADRA2B, AC007237.2, SULT2A1, SERPINA1, PROC, PON1, CYP4F2, TFR2, ITIH4, HJV, RP11-445P17.6,
ASGR1, RPL12P1, CTD-2349B8.1, GLS2, CYP2B6, FAM86GP, VTN, G6PC1, BHMT, PAH, PMPCAP1, ITIH1, GLRX, PZP, SERPINC1, SLC25A39P1, ACACB, ARSL, CYP2C8, AC025335.1, PCK1, GSTA2, SLC38A4, F10, SLC6A1,
APOA5, GCNT1P3, HAGH, KHK, GLYCTK, ABAT, HPR, DPYS, PON3, AGT, GC, GDF2, MASP1, HGFAC, ALDOB, AMBP, NARF, RP11-342M3.2, TDRD10, ABCG8, CYP8B1, AFM, RP1-209B9.2, FGA, HRG,
UGT3A1, SARDH, APOA1, CYP27A1, HSD17B13, PGLYRP2, GBP7, SERPINA6, SLC17A1, LDHD, PPP1R1A, APCS, ZC3H7B, DDO, GCKR, SNX19P3, FMO3, KRT16P1, CD5L, SLC22A7, CROCCP2, C3P1, SERPINA7, SORD, RBPMSLP,
KRT74, HNRNPMP1, SLC2A2, KNG1, DLL1, UROC1, IGFALS, CYP7A1, ASGR2, CDO1, INS-IGF2, ALDH4A1, GHR, NR1I3, LRRC56, SLC10A1, C9, CCS, ACSM5, CDHR5, SLC38A3, GDF7, FTCD, ADH4, ABCB4,
SLC27A5, F2, CYP4A11, PRG4, PA2G4P1, UGT2B4, CYB5A, RP11-478H16.1, CLEC4G, APOC3, BEND2, CTC-756D1.1, SLCO1B1, SERPINA11, AC129778.2, STARD10, AQP12B, CIDEB, BHMT2, AGXT, ABCC6, AGXT2, GPN3P1, CLEC1B, CYP2C58P,
SLC28A1, ITIH3, TRPV1, CYP4F11, ADAMTS12, CYP2C9, CPB2, RP11-452D2.2, AZGP1, DNASE1L3, FETUB, AC241377.1, APOB, RCBTB2P1, MAT1A, GCGR, SRRM5, PRR5, GPT, GCK, AGMAT, MFSD2A, MST1P2, AKR1C4, FCN2,
C2orf72, SLC30A10, COLEC11, APOH, HABP2, AHSG, CCND2P1, FOXN1, PIPOX, OIT3, MAGEB6B, RP11-1167A19.6, PEBP4, LRP5L, RGSL1, C8G, C5, OR6C71P, SLC25A47, PLG, RARB, LIPC, HYAL3, A1BG, APOC1,
APOA4, OR4D5, GRHPR, CPN2, A1CF, RP11-430G17.1, ORM1, AKR1D1, SCGB2B2, AC005040.3, IGHV1OR16-2, RP11-777B9.1, CFHR5, EEF1DP4, RP11-400G3.3, CHRM5, DMGDH, PLEKHG7, GPR162, CTC-490E21.13, SPACA5, BAAT, UPP2, MTCO3P40, OR56A7P
